Relations of Homo sapiens CLHC1 in curated interaction databases, through Pathway Commons

CLHC1 interacts with BRCA2 (BioGRID) [PMID 27433848]; CEP170P1 (IntAct/BioGRID) [PMID 25416956]; DDX39A (BioGRID) [PMID 32393512]; FBXO7 (BioGRID) [PMID 27503909]; LMO2 (IntAct/BioGRID) [PMID 25416956]; MOV10 (BioGRID) [PMID 22658674]; PIK3R1 (BioGRID) [PMID 26839216]; PRNP (BioGRID) [PMID 36543142]; SGF29 (IntAct/BioGRID) [PMID 25416956].